Organism: Homo sapiens
Source: Enrichr library Rummagene transcription factors
Set type: gene sets mined from supplementary tables of open-access papers
Resource: https://rummagene.com/

Genes (36):
RGS12, JUP, SMARCA4, GATA4, SOX4, UBE2G1, TERT, PIK3R2, IGF1R, FOSB, HIPK2, COL2A1, NOS1, HRK, SMAD6, PTP4A2, P2RX2, THRB, GRM7, MMP17, INTS6, DSTN, FOXF1, POU3F4, POLR2I,
RHEB, POMC, KCNMA1, IGFALS, ATF3, PUM3, ROCK2, SOCS1, SLC43A1, DCHS1, JUN

Gene set: PMC3534415-1755-8794-5-26-S1.pdf-4-JUNB JUNB
Study: PMC3534415
